Palmar-Plantar Erythrodysesthesia Syndrome
Homo sapiens, Harmonizome dataset DisGeNET Gene-Disease Associations

Link: https://www.disgenet.org/browser/0/1/0/C0549410
Set type: disease
Association: gene-disease associations curated from genetic association studies
Measurement: genetic association by data aggregation from genome-wide association and other genetic association studies

Genes (11):
- ABCB1 (ATP binding cassette subfamily B member 1)
- APOBEC3B (apolipoprotein B mRNA editing enzyme catalytic subunit 3B)
- AUTS2 (activator of transcription and developmental regulator AUTS2)
- BRAF (B-Raf proto-oncogene, serine/threonine kinase)
- CDA (cytidine deaminase)
- DPYD (dihydropyrimidine dehydrogenase)
- ENOSF1 (enolase superfamily member 1)
- GPT (glutamic--pyruvic transaminase)
- MAP2K7 (mitogen-activated protein kinase kinase 7)
- MTHFR (methylenetetrahydrofolate reductase)
- VEGFA (vascular endothelial growth factor A)
